# RELB (RELB proto-oncogene, NF-kB subunit)

Organism: Homo sapiens
Source: DoRothEA
Confidence scale: A (highest, curated) to E (lowest, predicted from motifs or co-expression)

Confidence B, positive mode of regulation (13):
TNFAIP3, PIGR, CCL21, TRAF3, IRF1, ABCB1, BCL2, CD40, CD44, TNIP1, IL15, IL6, CCL19
